# intersegmental lymph vessel

Organism: Danio rerio
Source: FishEnrichr library Phenotype GeneRIF Predicted zscore
Set type: genes predicted for the term from their co-expression with genes already linked to it

Genes (80):
- acvrl1 (activin A receptor like type 1)
- add3a (adducin 3 (gamma) a)
- adora2aa (adenosine A2a receptor a)
- ahr2 (aryl hydrocarbon receptor 2)
- angptl1a (angiopoietin like 1a)
- apln (apelin)
- aqp8a.1 (aquaporin 8a, tandem duplicate 1)
- bmp10 (bone morphogenetic protein 10)
- cbfb (core-binding factor subunit beta)
- ccdc80 (coiled-coil domain containing 80)
- ccl25b (C-C motif chemokine ligand 25b)
- ccn2a (cellular communication network factor 2a)
- cdh5 (cadherin 5)
- cnn2 (calponin 2)
- cxcl18b (chemokine (C-X-C motif) ligand 18b)
- cyp1c1 (cytochrome P450, family 1, subfamily C, polypeptide 1)
- dpt (dermatopontin)
- dusp6 (dual specificity phosphatase 6)
- dysf (dysferlin, limb girdle muscular dystrophy 2B (autosomal recessive))
- ednraa (endothelin receptor type Aa)
- egfl7 (EGF like domain multiple 7)
- egfra (epidermal growth factor receptor a (erythroblastic leukemia viral (v-erb-b) oncogene homolog, avian))
- egr1 (early growth response 1)
- epas1b (endothelial PAS domain protein 1b)
- erg (ETS transcription factor ERG)
- fhl1b (four and a half LIM domains 1b)
- fli1rs (Fli-1 proto-oncogene, ETS transcription factor-related sequence)
- flt1 (fms related receptor tyrosine kinase 1)
- flt4 (fms related receptor tyrosine kinase 4)
- fn1b (fibronectin 1b)
- fosl2 (FOS like 2, AP-1 transcription factor subunit)
- foxo1a (forkhead box O1 a)
- gfi1b (growth factor independent 1B transcriptional repressor)
- grna (granulin a)
- heg1 (heart development protein with EGF like domains 1)
- hspa12b (heat shock protein family A (Hsp70) member 12B)
- ifitm1 (interferon induced transmembrane protein 1)
- igf2b (insulin like growth factor 2b)
- il6st (interleukin 6 cytokine family signal transduce)
- jdp2b (Jun dimerization protein 2b)
- kdr (kinase insert domain receptor (a type III receptor tyrosine kinase))
- kdrl (kinase insert domain receptor like)
- klf2b (KLF transcription factor 2b)
- klf6a (KLF transcription factor 6a)
- ldb2a (LIM domain binding 2a)
- ltbp3 (latent transforming growth factor beta binding protein 3)
- lyn (LYN proto-oncogene, Src family tyrosine kinase)
- macf1a (microtubule actin crosslinking factor 1a)
- mcamb (melanoma cell adhesion molecule b)
- mfng (MFNG O-fucosylpeptide 3-beta-N-acetylglucosaminyltransferase)
- mpeg1.1 (macrophage expressed 1, tandem duplicate 1)
- msna (moesin a)
- mtmr8 (myotubularin related protein 8)
- myh11a (myosin, heavy chain 11a, smooth muscle)
- myo1cb (myosin Ic, paralog b)
- notch1b (notch receptor 1b)
- notch2 (notch receptor 2)
- pdgfrb (platelet-derived growth factor receptor, beta polypeptide)
- piezo1 (piezo type mechanosensitive ion channel component 1 (Er blood group))
- pik3cd (phosphatidylinositol-4,5-bisphosphate 3-kinase, catalytic subunit delta)
- ptges (prostaglandin E synthase)
- rap1b (RAP1B, member of RAS oncogene family)
- rhoua (ras homolog family member Ua)
- sele (selectin E)
- socs3a (suppressor of cytokine signaling 3a)
- sox18 (SRY-box transcription factor 18)
- spry4 (sprouty homolog 4 (Drosophila))
- stat6 (signal transducer and activator of transcription 6, interleukin-4 induced)
- tfpi2 (tissue factor pathway inhibitor 2)
- tgfb1a (transforming growth factor, beta 1a)
- tgfb1b (transforming growth factor, beta 1b)
- tie1 (tyrosine kinase with immunoglobulin-like and EGF-like domains 1)
- timp2a (TIMP metallopeptidase inhibitor 2a)
- tlr3 (toll-like receptor 3)
- tmem88a (transmembrane protein 88 a)
- tnfrsf1a (tumor necrosis factor receptor superfamily, member 1a)
- urp1 (urotensin-related peptide 1)
- vegfaa (vascular endothelial growth factor Aa)
- wt1b (WT1 transcription factor b)
- zeb2a (zinc finger E-box binding homeobox 2a)
